# retinoid binding (GO:0005501)

Organism: Homo sapiens
Source: miEAA, GO Annotations indirect mature

microRNAs (13):
hsa-miR-212-3p, hsa-miR-3141, hsa-miR-335-5p, hsa-miR-34a-5p, hsa-miR-34c-5p, hsa-miR-375-3p, hsa-miR-449a, hsa-miR-449b-5p, hsa-miR-486-3p, hsa-miR-6132, hsa-miR-6510-5p, hsa-miR-6805-5p, hsa-miR-6836-5p
